Organism: Homo sapiens
Source: Orphanet rare diseases and associated genes

Associated genes (1):
- ABHD16A (abhydrolase domain containing 16A, phospholipase): disease-causing germline mutation(s), PMID:34489854

Disease: Autosomal recessive spastic paraplegia type 86
Identifier: ORPHA:631085
Parent terms: is a Autosomal recessive complex spastic paraplegia
